IL32
Homo sapiens, miEAA, miRTarBase mature

microRNAs (3):
- hsa-miR-205-5p
- hsa-miR-29b-3p
- hsa-miR-98-5p
